Organism: Homo sapiens
Source: miEAA, HMDD precursor

microRNAs (2):
- hsa-mir-143
- hsa-mir-145

microRNA set: Hyperhomocysteinemia
